# ERG (ETS transcription factor ERG)

Organism: Homo sapiens
Source: ChEA3 tissue library, breast
Content: genes co-expressed with the factor in samples of this tissue

Co-expressed genes (300):
CTD-2037K23.1 OR10AA1P SPEM1 SPEM2 RP11-23B5.2 PNPLA1 AC018735.1 OR2AQ1P IFNWP4 POLR3GP2 RP11-56P9.6 RP11-61K20.1 LL22NC03-84E4.11 RP11-46P12.1 FAM90A22 RP11-46D6.5 RP11-567B20.1 NKX2-4 IGHEP1 RP11-537H15.4 XRCC6P5 RP11-446H18.1 STRADBP1 RP11-344A7.1 HIGD1AP17
AK6P1 RP11-301G19.2 AC005154.7 RP11-191H23.1 KRT18P38 CLEC4GP1 ZNF660 AC017081.2 FRMPD2B RP11-384D10.1 LRRC74A RP11-46D6.4 USP17L8 POU4F3 RPL7P22 GSTA11P PSORS1C1 RP11-811I15.1 BST1 HMGB3P2 PSORS1C2 DUX4L32 TUBB1P1 RP11-72M10.4 SPZ1
SAPCD2P3 RP11-211A18.1 RP11-586E1.1 OR5BJ1P CTBP2P4 FAM90A4P TRIL MTCP1 UGT3A1 EIF4E1B RP11-272G22.3 RP11-393N4.1 RP11-81B10.2 RP3-422G23.4 AADACL3 OR7E111P OR13K1P RPS12P21 SLC35F4 AP000721.4 MST1L CTD-2126E3.5 HSPA12A HCAR2 MADCAM1
CTC-360J11.7 TUBB8P11 GLB1L PFN1P12 RP11-485B17.10 USP17L11 USP17L15 CPQ RPL7P12 SLC1A7 PRPF38AP1 TMEM72 SUN3 GJB6 POLR3K OR7E155P LCE1A CH17-13I23.2 KB-1027C11.4 STX1A TMEM238L RP11-622O11.5 BRCC3P1 TP53TG5 CTD-2530H12.5
OR4C48P FRMPD2 NEXMIF OXCT2 RP1-95L4.3 NDST2 LDB1 USP17L17 THSD7B RP11-432M8.12 USP17L9P RP11-687F6.4 MST1P2 RP11-59E19.3 RPL21P104 AC019109.1 IZUMO2 FRMPD3 NF1P8 RP11-597D13.7 TAF3 IGKV1OR1-1 SLC60A2 SYT15 RP11-432M8.5
RYR3 SCIMP TLL2 RP11-321E2.2 AC073465.1 USP17L6P MAGOH2P KYNUP2 PRELID3A RP11-67P15.1 RUNX3 CLUH RP11-1281K21.3 RP3-336K20__B.2 CPNE6 CRAT FAM90A24 DUX4L46 USP17L14P HMGB1P39 MPPE1P1 OTUD4P1 USP17L16P AC009487.6 WFDC3
TUBB8P6 ARHGAP42P4 RP11-250H24.6 RP1-40G4P.1 RP11-359B20.1 CHST5 RLN3 SLC51B PSMB3P2 ABC7-42404400C24.1 POMGNT1 SLC17A4 USP17L10 NF1P6 RFTN2 MROH8 NKAIN3 RP3-389A20.2 AGMO SLC13A3 PFN1P4 RP11-362I1.2 RP11-166N6.3 GOLGA8VP RPL3P11
RP11-134E15.1 SYT6 PASK FAM90A2P RP11-505K9.4 CEACAM20 LRRC37A5P LHX9 VNN3P ARPIN PFN1P3 ARMH3 AC012078.2 MLECP1 OR10AK1P OR7E108P RP1-273G13.1 FAM90A10 TUBB3P1 C5orf47 ZNF843 AFAP1 TMUB2 USP17L7 ZNF473
KARS1P2 RP11-62H7.2 ARHGAP42P5 RP11-432M8.9 COQ6 RP11-29O6.2 PNOC BUD23 FTLP6 ZNF543 LINC03041 MED15 MST1 TNFRSF9 MAK FAM90A9 FAM90A12 RP11-640M9.4 RXRB RASGRP4 ZNF737 RP11-501C14.9 HSD17B1 AC004893.10 GS1-124K5.12
CFAP68 FAM90A26 AC002310.10 L1TD1 CTD-2006C1.13 ZBTB8B NICN1 RP4-756H11.5 FOSB HSF5 RP1-34L19.1 MTND2P12 USP17L2 TUBB8P10 CH17-60O17.11 IGHVII-44-2D IGKV1OR2-118 RPL6P25 RP11-472B18.1 TUBB8P5 DENND2A MAP1LC3C ZNF583 TUBB8P4 ANXA13
SMCO4 TTC41P LINC01347 NUTF2P5 TUBB8P3 KLHL30 MSS51 DUX4L47 PREX2 EBPL BHLHA15 TCP11X3P CALHM1 TUBB4B RP11-760D2.10 RP11-220D10.1 CRIPTO CHRNA3 NPAS3 EFHC1 AC026954.6 ACER2 LILRA5 PIGBOS1 TUBB8P8
PPIL3 GCK RP11-297L17.6 ABCB5 RP4-777G9.1 RP11-1217F2.21 USP9YP4 TUBB4AP1 PRR23C AC105342.1 PRR20A PRR20B PRR20D PRR20E CFL1P1 ZNF226 RP11-241F15.1 REST MAGI2 RP11-1H8.4 AC098824.6 DCAF11 ZFP37 MEAF6 NLGN2
